# NONMMUG044883

Organism: Mus musculus
Source: miEAA, NPInter mature

microRNAs (7):
mmu-miR-204-5p mmu-miR-211-5p mmu-miR-382-5p mmu-miR-188-5p mmu-miR-7061-3p mmu-miR-450a-5p mmu-miR-7670-3p
